Organism: Homo sapiens
Source: Harmonizome dataset DisGeNET Gene-Disease Associations
Set type: disease
Association: gene-disease associations curated from genetic association studies
Measurement: genetic association by data aggregation from genome-wide association and other genetic association studies

Genes (26):
APOE ARPC5 ATP5PD BGLAP DIO2 DUOX2 EGR1 FOXE1 G6PD GH1 GHR IGF1 IGSF1 INHBB NEFH NEFL NEFM NGFR PAX8 PPARGC1A RUNX2 TG TPO TRH TRHR
TSHR

Gene list: Endemic Cretinism
Link: https://www.disgenet.org/browser/0/1/0/C0342200
